# PMC4104550 F1

Organism: Homo sapiens
Source: Enrichr library PFOCR Pathways 2023
Set type: genes read from a pathway figure of a published paper
Resource: https://pfocr.wikipathways.org/

Genes (12):
- BCL2A1B
- JAK3 (Janus kinase 3)
- JAK2 (Janus kinase 2)
- ALK (ALK receptor tyrosine kinase)
- GSK3B (glycogen synthase kinase 3 beta)
- BAD (BCL2 associated agonist of cell death)
- MTOR (mechanistic target of rapamycin kinase)
- GRB2 (growth factor receptor bound protein 2)
- BCL2A1 (BCL2 related protein A1)
- FOS (Fos proto-oncogene, AP-1 transcription factor subunit)
- BCL2A1D
- BCL2A1A

Study: PMC4104550
